glucokinase activity
Arabidopsis thaliana, Gene Ontology annotations

Catalysis of the reaction: ATP + D-glucose = ADP + D-glucose-6-phosphate.

Identifier: GO:0004340
Parent terms: is a hexokinase activity
Aspect: molecular function
Evidence codes: EXP inferred from experiment; IBA biological aspect of ancestor; IDA direct assay; IEA electronic annotation; ISS sequence or structural similarity

Genes annotated directly (7):
- HXK2 (hexokinase 2): enables, IDA PMID:11851922; IBA; IEA
- HKL3 (hexokinase-like 3): enables, ISS
- ATHXK4 (Hexokinase): enables, ISS
- HKL1 (hexokinase-like 1): enables, ISS
- HXK1 (hexokinase 1): enables, IDA PMID:10402427; IDA PMID:11851922; EXP PMID:7610198; IBA; 1 more
- AT1G47845 (hexokinase): enables, IBA
- HXK3 (hexokinase 3): enables, IDA PMID:18481082; ISS; IBA; IEA

Shown not to apply (4):
- GLCAK (glucuronokinase G): enables, IDA PMID:19951951
- HKL1 : enables, IDA PMID:18481082
- HKL3 : enables, IDA PMID:18481082
- ATHXK4 : enables, IDA PMID:18481082
